Organism: Homo sapiens
Source: Probes & Drugs

Targets (5):
- MEN1 (menin 1): biochemical pActivity 4.6
- FTL (ferritin light chain): biochemical pActivity 4.7
- MAPT (microtubule associated protein tau): biochemical pActivity 4.45
- RORC (RAR related orphan receptor C): biochemical pActivity 4.85
- KMT2A (lysine methyltransferase 2A): biochemical pActivity 4.6

Compound: CBD, abnormal
